FCRL1 (Homo sapiens): relations recorded in MSigDB transcription factor motif sets

FCRL1 has its expression controlled by ELF1; ETV4.